SNORD80 (Homo sapiens): relations recorded in curated interaction databases

SNORD80 interacts with RIGI (BioGRID) [PMID 32513696]; RNA28S5 (IntAct) [PMID 27184079].